# P00038 JAK STAT signaling pathway

Organism: Rattus norvegicus
Source: miEAA, miRWalk Pathways mature

microRNAs (1):
- rno-miR-24-3p
